# BFTC909 KIDNEY

Organism: Homo sapiens
Source: Enrichr library Cancer Cell Line Encyclopedia
Set type: genes highly expressed in a cancer cell line relative to other lines
Resource: https://portals.broadinstitute.org/ccle/home

Genes (90):
- ABI3BP (ABI family member 3 binding protein)
- ADAM12 (ADAM metallopeptidase domain 12)
- ADAM17 (ADAM metallopeptidase domain 17)
- ADAMTS2 (ADAM metallopeptidase with thrombospondin type 1 motif 2)
- ADAMTSL3 (ADAMTS like 3)
- AGTR1 (angiotensin II receptor type 1)
- ATP1A2 (ATPase Na+/K+ transporting subunit alpha 2)
- BAALC (BAALC binder of MAP3K1 and KLF4)
- BAALC-AS2 (BAALC antisense RNA 2)
- BYSL (bystin like)
- C10orf55 (chromosome 10 putative open reading frame 55)
- C1QL1 (complement C1q like 1)
- C7orf57 (chromosome 7 open reading frame 57)
- CA13 (carbonic anhydrase 13)
- CCSER2 (coiled-coil serine rich protein 2)
- CD274 (CD274 molecule)
- CFAP58 (cilia and flagella associated protein 58)
- CHI3L2 (chitinase 3 like 2)
- CHRDL1 (chordin like 1)
- CHST1 (carbohydrate sulfotransferase 1)
- CLTC-IT1
- COL6A1 (collagen type VI alpha 1 chain)
- COL6A2 (collagen type VI alpha 2 chain)
- COLGALT1 (collagen beta(1-O)galactosyltransferase 1)
- DEFB124 (defensin beta 124)
- DERL1 (derlin 1)
- DRC1 (dynein regulatory complex subunit 1)
- DRD4 (dopamine receptor D4)
- ENPP1 (ectonucleotide pyrophosphatase/phosphodiesterase 1)
- ENPP2 (ectonucleotide pyrophosphatase/phosphodiesterase 2)
- ERMP1 (endoplasmic reticulum metallopeptidase 1)
- FAT2 (FAT atypical cadherin 2)
- FHAD1 (forkhead associated phosphopeptide binding domain 1)
- FLJ35024
- FOXP4 (forkhead box P4)
- FRS3 (fibroblast growth factor receptor substrate 3)
- GALNT15 (polypeptide N-acetylgalactosaminyltransferase 15)
- GK2 (glycerol kinase 2)
- HHIPL2 (HHIP like 2)
- HORMAD2 (HORMA domain containing 2)
- HPD (4-hydroxyphenylpyruvate dioxygenase)
- IGDCC4 (immunoglobulin superfamily DCC subclass member 4)
- ITGB3 (integrin subunit beta 3)
- LINC00173 (long independently transcribed non-coding RNA 173)
- LIPC (lipase C, hepatic type)
- LOC100130872 (uncharacterized LOC100130872)
- LOC100130894
- LOC100505664
- LOC100505686
- LOC221442
- LOC284080
- LOC387895
- LOC401317
- LOC643837
- LTBP4 (latent transforming growth factor beta binding protein 4)
- MAP1LC3C (microtubule associated protein 1 light chain 3 gamma)
- MFAP5 (microfibril associated protein 5)
- NFYA (nuclear transcription factor Y subunit alpha)
- NRP2 (neuropilin 2)
- OARD1 (O-acyl-ADP-ribose deacylase 1)
- OLFML2B (olfactomedin like 2B)
- P4HA1 (prolyl 4-hydroxylase subunit alpha 1)
- P4HA3 (prolyl 4-hydroxylase subunit alpha 3)
- PCDHGC3 (protocadherin gamma subfamily C, 3)
- PDCD1LG2 (programmed cell death 1 ligand 2)
- PLGRKT (plasminogen receptor with a C-terminal lysine)
- PODNL1 (podocan like 1)
- PRRC1 (proline rich coiled-coil 1)
- PTGIS (prostaglandin I2 synthase)
- RCN3 (reticulocalbin 3)
- RIC1 (RIC1 partner of RAB6A GEF complex)
- RP1 (RP1 axonemal microtubule associated)
- RTP3 (receptor transporter protein 3)
- SLC66A1LP (solute carrier family 66 member 1 like, pseudogene)
- SNAPC1 (small nuclear RNA activating complex polypeptide 1)
- SNX16 (sorting nexin 16)
- STARD8 (StAR related lipid transfer domain containing 8)
- SULT1C2 (sulfotransferase family 1C member 2)
- SUN3 (Sad1 and UNC84 domain containing 3)
- TAF8 (TATA-box binding protein associated factor 8)
- TCHH (trichohyalin)
- TIMP4 (TIMP metallopeptidase inhibitor 4)
- TMEM119 (transmembrane protein 119)
- TNIP3 (TNFAIP3 interacting protein 3)
- TOMM6 (translocase of outer mitochondrial membrane 6)
- TTC39B (tetratricopeptide repeat domain 39B)
- UHRF2 (ubiquitin like with PHD and ring finger domains 2)
- UTS2 (urotensin 2)
- WNT2B (Wnt family member 2B)
- WNT5B (Wnt family member 5B)
